# drug allergy

Organism: Homo sapiens
Source: Rat Genome Database disease ontology annotations
Evidence codes: EXP inferred from experiment; IAGP association of genotype and phenotype; IDA direct assay; ISO sequence orthology

An allergic disease that is triggered by a drug.

Genes annotated directly (42):
- TAC1 (tachykinin precursor 1): EXP from CTD PMID:21233199
- GSTP1 (glutathione S-transferase pi 1): EXP from CTD PMID:20485159 | susceptibility, IAGP PMID:16297214
- CCL11 (C-C motif chemokine ligand 11): EXP from CTD PMID:14616128
- IL4 (interleukin 4): EXP from CTD PMID:15867870
- TBXAS1 (thromboxane A synthase 1): EXP from CTD PMID:21449675
- GSTM1 (glutathione S-transferase mu 1): EXP from CTD PMID:20485159 | susceptibility, IAGP PMID:11007341
- HLA-B (major histocompatibility complex, class I, B): EXP from CTD PMID:11943262
- IL4R (interleukin 4 receptor): ISO from CTD PMID:20485159
- GRIN2B (glutamate ionotropic receptor NMDA type subunit 2B): IAGP from ClinVar PMID:25741868
- HSPA1L (heat shock protein family A (Hsp70) member 1 like): EXP from CTD PMID:16538175
- FCER1A (Fc epsilon receptor Ia): EXP from CTD PMID:17125826
- MS4A2 (membrane spanning 4-domains A2): EXP from CTD PMID:16839402
- IL2 (interleukin 2): IDA PMID:1549655
- CCL24 (C-C motif chemokine ligand 24): EXP from CTD PMID:14616128
- GZMB (granzyme B): EXP from CTD PMID:19706026
- POSTN (periostin): EXP from CTD PMID:18391768
- ABCC2 (ATP binding cassette subfamily C member 2): EXP from CTD PMID:20216337
- IL10 (interleukin 10): EXP from CTD PMID:19222424
- TNFRSF10A (TNF receptor superfamily member 10a): EXP from CTD PMID:19652058
- SCN2A (sodium voltage-gated channel alpha subunit 2): IAGP from ClinVar; IAGP from ClinVar PMID:18414213; IAGP from ClinVar PMID:25741868; 1 more
- LTC4S (leukotriene C4 synthase): EXP from CTD PMID:16433794
- FASLG (Fas ligand): EXP from CTD PMID:19706026
- PTGS1 (prostaglandin-endoperoxide synthase 1): EXP from CTD PMID:17508966
- CYSLTR1 (cysteinyl leukotriene receptor 1): EXP from CTD PMID:16630147
- CYSLTR2 (cysteinyl leukotriene receptor 2): EXP from CTD PMID:15970796
- MLN (motilin): EXP from CTD PMID:16538176
- NAT2 (N-acetyltransferase 2): EXP from CTD PMID:20485159
- ADORA2A (adenosine A2a receptor): EXP from CTD PMID:19019667
- TNF (tumor necrosis factor): EXP from CTD PMID:11294926
- FCER1G (Fc epsilon receptor Ig): EXP from CTD PMID:18534082
- HLA-DRB1 (major histocompatibility complex, class II, DR beta 1): EXP from CTD PMID:20485159
- HSPA1A (heat shock protein family A (Hsp70) member 1A): EXP from CTD PMID:16538175
- HIVEP2 (HIVEP zinc finger 2): IAGP from ClinVar PMID:28492532
- ADORA1 (adenosine A1 receptor): EXP from CTD PMID:19019667
- NLRP3 (NLR family pyrin domain containing 3): EXP from CTD PMID:19767079
- PTGER3 (prostaglandin E receptor 3): EXP from CTD PMID:20587336
- CYP2C9 (cytochrome P450 family 2 subfamily C member 9): EXP from CTD PMID:20485159
- IL13 (interleukin 13): EXP from CTD PMID:20485159
- HNMT (histamine N-methyltransferase): EXP from CTD PMID:20485159
- DYRK1A (dual specificity tyrosine phosphorylation regulated kinase 1A): IAGP from ClinVar PMID:25741868
- ACE (angiotensin I converting enzyme): EXP from CTD PMID:18727619
- GSTT1 (glutathione S-transferase theta 1): susceptibility, IAGP PMID:11007341

Further genes annotated to more specific terms (89):
- HLA-DPB1 (major histocompatibility complex, class II, DP beta 1)
- VWF (von Willebrand factor)
- CFB (complement factor B)
- ALB (albumin)
- KDR (kinase insert domain receptor)
- NUDT15 (nudix hydrolase 15)
- CFP (complement factor properdin)
- IL18 (interleukin 18)
- CLU (clusterin)
- COPS5 (COP9 signalosome subunit 5)
- HLA-DRB4 (major histocompatibility complex, class II, DR beta 4)
- MIR18A (microRNA 18a)
- PSMB8 (proteasome 20S subunit beta 8)
- CYP2E1 (cytochrome P450 family 2 subfamily E member 1)
- PROS1 (protein S)
- TTR (transthyretin)
- PTGS2 (prostaglandin-endoperoxide synthase 2)
- APCS (amyloid P component, serum)
- TPMT (thiopurine S-methyltransferase)
- PSMC5 (proteasome 26S subunit, ATPase 5)
- IFNA2 (interferon alpha 2)
- CAV1 (caveolin 1)
- ELMO1 (engulfment and cell motility 1)
- NEDD4 (NEDD4 E3 ubiquitin protein ligase)
- CYP2C19 (cytochrome P450 family 2 subfamily C member 19)
- LRG1 (leucine rich alpha-2-glycoprotein 1)
- CACNG6 (calcium voltage-gated channel auxiliary subunit gamma 6)
- LPA (lipoprotein(a))
- HLA-C (major histocompatibility complex, class I, C)
- HLA-DQB1 (major histocompatibility complex, class II, DQ beta 1)
- HSPA1B (heat shock protein family A (Hsp70) member 1B)
- TBXA2R (thromboxane A2 receptor)
- PARP1 (poly(ADP-ribose) polymerase 1)
- CTNNB1 (catenin beta 1)
- C1QB (complement C1q B chain)
- IFNG (interferon gamma)
- APOA1 (apolipoprotein A1)
- C1QC (complement C1q C chain)
- ALOX5 (arachidonate 5-lipoxygenase)
- VDR (vitamin D receptor)
- CYP1A1 (cytochrome P450 family 1 subfamily A member 1)
- C3 (complement C3)
- KNG1 (kininogen 1)
- NUCB1 (nucleobindin 1)
- CUL4A (cullin 4A)
- CRP (C-reactive protein)
- ORM2 (orosomucoid 2)
- BDNF (brain derived neurotrophic factor)
- PTGDR2 (prostaglandin D2 receptor 2)
- CSF3 (colony stimulating factor 3)
- SPINK5 (serine peptidase inhibitor Kazal type 5)
- MTHFR (methylenetetrahydrofolate reductase)
- RELA (RELA proto-oncogene, NF-kB subunit)
- FBXO6 (F-box protein 6)
- ORM1 (orosomucoid 1)
- CUL1 (cullin 1)
- PML (PML nuclear body scaffold)
- CCR3 (C-C motif chemokine receptor 3)
- IL1RN (interleukin 1 receptor antagonist)
- LBP (lipopolysaccharide binding protein)
- APOC2 (apolipoprotein C2)
- MPO (myeloperoxidase)
- LTA (lymphotoxin alpha)
- IL1B (interleukin 1 beta)
- TAP2 (transporter 2, ATP binding cassette subfamily B member)
- FANCC (FA complementation group C)
- DERL1 (derlin 1)
- PTGIS (prostaglandin I2 synthase)
- C4B (complement C4B (Chido/Rodgers blood group))
- NOS2 (nitric oxide synthase 2)
- NFKBIZ (NFKB inhibitor zeta)
- PTGER4 (prostaglandin E receptor 4)
- APOC3 (apolipoprotein C3)
- TNFRSF13B (TNF receptor superfamily member 13B)
- RBX1 (ring-box 1)
- HLA-A (major histocompatibility complex, class I, A)
- HLA-DQA1 (major histocompatibility complex, class II, DQ alpha 1)
- PTGER2 (prostaglandin E receptor 2)
- HLA-DRB3 (major histocompatibility complex, class II, DR beta 3)
- RB1 (RB transcriptional corepressor 1)
- C1QA (complement C1q A chain)
- CFHR1 (complement factor H related 1)
- IL17A (interleukin 17A)
- MIF (macrophage migration inhibitory factor)
- VCP (valosin containing protein)
- EP300 (EP300 lysine acetyltransferase)
- TBX21 (T-box transcription factor 21)
- PTGIR (prostaglandin I2 receptor)
- CELF2 (CUGBP Elav-like family member 2)

Identifier: DOID:0060500
Synonyms: Drug Allergies; Drug Hypersensitivities; Drug Hypersensitivity
Parent terms: is a allergic disease; is a Drug-Related Side Effects and Adverse Reactions
Child terms with annotated genes: aspirin allergy (1); poor metabolism of thiopurines (2); aspirin-induced respiratory disease (28); Drug Eruptions (81)
